glutamine synthetase activity
Arabidopsis thaliana, Gene Ontology annotations

Catalysis of the reaction: ATP + L-glutamate + NH4+ = ADP + H+ + L-glutamine + phosphate.

Identifier: GO:0004356
Synonyms: glutamate-ammonia ligase activity
Parent terms: is a ammonia ligase activity
Aspect: molecular function
Evidence codes: EXP inferred from experiment; IBA biological aspect of ancestor; IDA direct assay; IEA electronic annotation; TAS traceable author statement

Genes annotated directly (6):
- GLN1.3 (glutamine synthetase 1.3): enables, IDA PMID:14757761; IDA PMID:1684022; IEA; IBA
- GLN1;4 (glutamine synthetase 1;4): enables, IDA PMID:14757761; EXP PMID:16338958; IEA; IBA
- GLN1;5 (glutamine synthetase 1;5): enables, IEA; IBA
- GS2 (glutamine synthetase 2): enables, IDA PMID:15273293; TAS PMID:1684022; IEA; IBA
- GSR 1 (uncharacterized protein): enables, IDA PMID:14757761; IEA; IBA
- GSR2 (uncharacterized protein): enables, IDA PMID:14757761; IEA; IBA

Shown not to apply (1):
- NodGS (nodulin/glutamine synthase-like protein): enables, IDA PMID:21533644
